Organism: Homo sapiens
Source: Harmonizome dataset TargetScan Predicted Nonconserved microRNA Targets
Set type: microRNA
Association: target gene-microRNA associations predicted using nonconserved miRNA seed sequences
Measurement: association by computational motif search

Genes (407):
DICER1, SLC12A1, ABCA1, IDO1, GRPR, ATG4C, GDI2, SHCBP1, MS4A6E, NOM1, ELF2, HBS1L, FBLIM1, PCDHB7, TM4SF20, SLC30A5, WTAP, IL18R1, SANBR, CLDN15, BRDT, C15orf32, SALL4, C1GALT1, SLC25A5,
COPA, MMP13, UBE2E1, FAM227B, NCK1, SNX3, GLOD5, ARL13B, CARD19, IFRD1, ATP5F1A, SLC23A1, FLVCR1, DFFA, H2BC5, SCN3A, CRISPLD1, LONRF1, PPP6C, ERCC4, CHRNA3, SYDE2, IL1RAP, SFPQ, HSPA2,
TMEM196, GOLGA4, SLC25A4, TPT1, NR1D2, SUN3, THBD, AUH, MTMR10, SPARCL1, AP5M1, MYNN, SPTLC3, DPYD, UPK1B, RSU1, BMP10, ARMCX5, CCR2, HGSNAT, FGFR1OP2, IFT70B, MTRF1L, TMPRSS11E, CILP,
OSBPL1A, KIF25, SVIP, PDCD2, EID2B, SEMA3C, MBOAT4, SSX2B, IQCK, ZNF711, RIPOR2, TSPAN1, FZD5, THEMIS, CXorf38, CCDC191, PTPRC, TRMT10A, GSPT2, SSX2, C6orf58, RBBP4, BOD1, CISD1, EDN3,
ATAD2, IFI44, ZNF277, KIF16B, BEX4, OSMR, TMTC3, EMC4, AMELX, LYRM1, FLJ44635, ALG10, NGLY1, GREB1, SSX3, SNX20, USP32, IL7, TOP3B, ZFAND4, TRIP13, ARMC1, GUF1, CPSF3, HEY1,
SPOCK3, ITGA2, CXorf66, IL21R, GLYATL1, SEC24B, URB2, EDNRA, UBE2C, GTF3C3, ARHGAP11A, TDP2, NDUFAF4, SHISA9, COL10A1, C8orf88, IQCB1, C1orf52, ABCC9, TRIQK, MON2, ATR, LMBR1, SERPINF1, ZNF318,
ARHGAP5, ALG10B, CREG2, KIF1B, RUFY2, TRDMT1, CT45A5, SERINC3, CERS2, MRAP2, CT45A2, MFSD8, ZNF568, ABCA5, CT45A3, EYS, NSMAF, CYP24A1, PDLIM5, PRKAR2B, CT45A1, AARSD1, PTH2R, SLC25A43, PAK6-AS1,
RASSF6, NIBAN1, CT45A6, SNAI2, SERPINB11, RAB11FIP2, CBX3, MED12L, SNX16, KCNA4, PTPRJ, IGSF10, PRKCH, ZBTB1, MYD88, MGAT3, CENPS, RNASE11, ACOT12, SLC39A12, AGBL4, NRK, USF3, TFPI2, DHX9,
SBSPON, MS4A4A, ZNF770, PROS1, CSGALNACT1, SLC22A10, CRNKL1, SSX4, ZNF333, SLC26A4, NETO1, NLRP11, ABCA10, CD84, TRMT13, GCLC, SSX4B, AMPD3, MICU3, SH3BP5, THOC7, ZNF468, COX7A2L, ANGPTL1, PCDH15,
STEAP2, TMEM144, SEMA3E, TNFRSF11B, GPX8, ACTBL2, ZNF267, ALDH7A1, IGSF1, ABCA9, PRXL2A, CNOT11, RGS21, PDHX, MDM4, LATS1, KCNK1, LCP2, CLCA2, ZC2HC1A, CTCF, GOPC, PRDM2, ADAM2, PHOSPHO2-KLHL23,
SPINK9, CDR2, WASHC4, ZNF473, KLHL23, CATSPERT, POSTN, CTNNA1, ODF2L, CCDC88A, NHLRC1, GALNT1, NFYC, NT5DC1, TARDBP, ANKFY1, CCL15, MBIP, SNAPC3, BRIP1, N4BP2L2, MINDY3, SLC2A12, RC3H1, GCNT1,
PARPBP, CCDC85A, SPICE1, RCHY1, DENND1B, KLHL13, GPR19, HS2ST1, FBXL5, PIK3R1, MSR1, BRWD1, SLC12A2, PLEKHG1, WDR17, GAS2L2, CNTLN, CBLN2, EXD2, CDK7, SSX1, IFT70A, TBL1XR1, SNRNP48, CEP76,
CCDC125, TMED7, EVI2A, PFDN1, FBXO33, ASB3, LRCH2, OXCT1, KERA, PTHLH, FAM8A1, UBE2N, PCLAF, ANGEL2, FGL2, CEP44, PCK1, SCIN, CREM, RNF2, LRRC8D, LCA5, ECT2, TRIM34, GATA2,
PHKB, CFAP52, VPS13A, PCDHAC1, SPRR3, PLCB1, PRR23A, ERAP2, SET, RIMBP2, TRPC3, PABIR3, TRIM6-TRIM34, LOX, PLK4, NEIL3, ENTPD4, GYPA, GNAI1, METTL4, CD2AP, THSD7A, RFK, AKAP19, SERPINE2,
PDE4B, PLIN1, NRBF2, RAB33B, TPST2, TTC21B, GSTA2, GDAP2, TPM3, KDM4C, RASSF2, LYSMD3, ZNF286A, ABRA, NEUROD6, MKRN2OS, SLAIN1, RHAG, TNMD, CMKLR2, ZNF430, KIAA0232, PTPRB, STK26, NAMPT,
OPN3, UBE2J1, LIMS4, USP38, LIMS3, LRP12, SYNJ2, TRAT1, KCNJ2, GOLGA6L9, BMPR1A, C10orf55, USH2A, PPP4R3B, EVI2B, A4GNT, HRNR, OTOR, HSPA13, PKIB, LNX1, NCOA2, PRKG1, CCND3, CLK4,
EIF4A2, HS3ST4, CTSS, RSRC2, THAP6, NEDD4, NPM1

Gene list: hsa-miR-586
microRNA 586. microRNAs (miRNAs) are short (20-24 nt) non-coding RNAs that are involved in post-transcriptional regulation of gene expression in multicellular organisms by affecting both the stability and translation of mRNAs. miRNAs are transcribed by RNA polymerase II as part of capped and polyadenylated primary transcripts (pri-miRNAs) that can be either protein-coding or non-coding. The primary transcript is cleaved by the Drosha ribonuclease III enzyme to produce an approximately 70-nt stem-loop precursor miRNA (pre-miRNA), which is further cleaved by the cytoplasmic Dicer ribonuclease to generate the mature miRNA and antisense miRNA star (miRNA*) products. The mature miRNA is incorporated into a RNA-induced silencing complex (RISC), which recognizes target mRNAs through imperfect base pairing with the miRNA and most commonly results in translational inhibition or destabilization of the target mRNA. The RefSeq represents the predicted microRNA stem-loop. [provided by RefSeq, Sep 2009] (NCBI Entrez Gene Database, 693171)
Link: http://www.targetscan.org/cgi-bin/targetscan/vert_70/targetscan.cgi?mirg=hsa-miR-586
